Organism: Homo sapiens
Source: miEAA, GO Annotations indirect mature

microRNAs (2):
hsa-miR-191-5p, hsa-miR-193b-3p

microRNA set: 3-mercaptopyruvate sulfurtransferase activity (GO:0016784)
